Organism: Mus musculus
Source: miEAA, GO Annotations indirect mature

microRNAs (6):
mmu-miR-19b-3p, mmu-miR-682, mmu-miR-340-5p, mmu-miR-7b-5p, mmu-miR-200b-3p, mmu-miR-200c-3p

microRNA set: rostrocaudal neural tube patterning (GO:0021903)
